ISG15 activating enzyme activity
Rattus norvegicus, Gene Ontology annotations

Catalysis of the activation of the small ubiquitin-related modifier ISG15, through the formation of an ATP-dependent high-energy thiolester bond.

Identifier: GO:0019782
Parent terms: is a ubiquitin-like modifier activating enzyme activity
Aspect: molecular function
Evidence codes: IEA electronic annotation; ISO sequence orthology

Genes annotated directly (1):
- Uba7 (ubiquitin-like modifier activating enzyme 7): enables, IEA; ISO
